microRNA set: negative regulation of planar cell polarity pathway involved in pericardium morphogenesis (GO:2000166)
Species: Mus musculus
Database: miEAA, GO Annotations indirect mature

microRNAs (3):
mmu-miR-19a-3p, mmu-miR-30e-5p, mmu-miR-183-5p
